Coarse hair
Homo sapiens, Human Phenotype Ontology gene annotations

Hair shafts are rough in texture.

Identifier: HP:0002208
Synonyms: Coarse hair texture
Parent terms: is a Abnormality of hair texture

Genes with this phenotype in their diseases (61):
- SEC23A (SEC23 homolog A, COPII component): Craniolenticulosutural dysplasia (ORPHA:50814, very frequent); craniolenticulosutural dysplasia (OMIM:607812, 4/4)
- ATP6V1A (ATPase H+ transporting V1 subunit A): Autosomal recessive cutis laxa type 2, classic type (ORPHA:357074, very frequent)
- PTEN (phosphatase and tensin homolog): macrocephaly-autism syndrome (OMIM:605309, 1/3)
- BRAF (B-Raf proto-oncogene, serine/threonine kinase): Noonan syndrome (ORPHA:648, frequent)
- SOS2 (SOS Ras/Rho guanine nucleotide exchange factor 2): Noonan syndrome (ORPHA:648, frequent)
- IFT140 (intraflagellar transport 140): Cranioectodermal dysplasia 5 (OMIM:621180, 1/1)
- EPS8L3 (EPS8 signaling adaptor L3): Marie Unna hereditary hypotrichosis (ORPHA:444, very frequent)
- RPS6KA3 (ribosomal protein S6 kinase A3): Coffin-Lowry syndrome (OMIM:303600)
- ATP7A (ATPase copper transporting alpha): Occipital horn syndrome (ORPHA:198, occasional); occipital horn syndrome (OMIM:304150)
- SUMF1 (sulfatase modifying factor 1): Multiple sulfatase deficiency (ORPHA:585, frequent)
- PADI3 (peptidyl arginine deiminase 3): Uncombable hair syndrome (ORPHA:1410, very frequent)
- BCKDK (branched chain keto acid dehydrogenase kinase): branched-chain keto acid dehydrogenase kinase deficiency (OMIM:614923, 1/17)
- YWHAZ (tyrosine 3-monooxygenase/tryptophan 5-monooxygenase activation protein zeta): Popov-Chang syndrome (OMIM:618428, 1/1)
- LPAR6 (lysophosphatidic acid receptor 6): hypotrichosis 8 (OMIM:278150, 14/14)
- KRAS (KRas proto-oncogene, GTPase): Noonan syndrome (ORPHA:648, frequent)
- TGM3 (transglutaminase 3): Uncombable hair syndrome (ORPHA:1410, very frequent)
- HEATR3 (HEAT repeat containing 3): Diamond-Blackfan anemia 21 (OMIM:620072, 1/6)
- VPS33A (VPS33A core subunit of CORVET and HOPS complexes): mucopolysaccharidosis-plus syndrome (OMIM:617303, 1/2)
- SOS1 (SOS Ras/Rac guanine nucleotide exchange factor 1): Noonan syndrome (ORPHA:648, frequent)
- KRT74 (keratin 74): autosomal dominant wooly hair (OMIM:194300, 14/14)
- PPP1R13L (protein phosphatase 1 regulatory subunit 13 like): arrhythmogenic cardiomyopathy with variable ectodermal abnormalities (OMIM:620519, 1/2)
- CERT1 (ceramide transporter 1): intellectual disability, autosomal dominant 34 (OMIM:616351, 1/3)
- NOTCH2 (notch receptor 2): Hajdu-Cheney syndrome (ORPHA:955, occasional)
- GUSB (glucuronidase beta): mucopolysaccharidosis type 7 (OMIM:253220, 19/31)
- RASA2 (RAS p21 protein activator 2): Noonan syndrome (ORPHA:648, frequent)
- PPP1CB (protein phosphatase 1 catalytic subunit beta): Noonan syndrome-like disorder with loose anagen hair 2 (OMIM:617506, 1/1)
- AFF4 (ALF transcription elongation factor 4): cognitive impairment - coarse facies - heart defects - obesity - pulmonary involvement - short stature - skeletal dysplasia syndrome (OMIM:616368, 1/3)
- RIT1 (Ras like without CAAX 1): Noonan syndrome (ORPHA:648, frequent)
- BCS1L (BCS1 ubiquinol-cytochrome c reductase complex chaperone): Bjornstad syndrome (OMIM:262000)
- TP63 (tumor protein p63): EEC syndrome (ORPHA:1896, very frequent)
- LZTR1 (leucine zipper like post translational regulator 1): Noonan syndrome (ORPHA:648, frequent)
- C18orf32 (chromosome 18 open reading frame 32): glycosylphosphatidylinositol biosynthesis defect 25 (OMIM:619985, 1/1)
- GNS (glucosamine (N-acetyl)-6-sulfatase): mucopolysaccharidosis type 3D (OMIM:252940)
- EBP (EBP cholestenol delta-isomerase): X-linked dominant chondrodysplasia punctata (ORPHA:35173, occasional)
- ATP6V0A2 (ATPase H+ transporting V0 subunit a2): autosomal recessive cutis laxa type 2A (OMIM:219200); Autosomal recessive cutis laxa type 2, classic type (ORPHA:357074, very frequent)
- PLOD3 (procollagen-lysine,2-oxoglutarate 5-dioxygenase 3): bone fragility with contractures, arterial rupture, and deafness (OMIM:612394, 1/1)
- RRAS (RAS related): Noonan syndrome (ORPHA:648, frequent)
- HGSNAT (heparan-alpha-glucosaminide N-acetyltransferase): mucopolysaccharidosis type 3C (OMIM:252930)
- SPINK5 (serine peptidase inhibitor Kazal type 5): Netherton syndrome (OMIM:256500, 1/1)
- SREBF1 (sterol regulatory element binding transcription factor 1): hereditary mucoepithelial dysplasia (OMIM:158310, 7/7)
- ERCC3 (ERCC excision repair 3, TFIIH core complex helicase subunit): trichothiodystrophy 2, photosensitive (OMIM:616390, 2/2)
- NAGLU (N-acetyl-alpha-glucosaminidase): mucopolysaccharidosis type 3B (OMIM:252920)
- SLC25A24 (solute carrier family 25 member 24): Gorlin-Chaudhry-Moss syndrome (ORPHA:2095, very frequent); Fontaine progeroid syndrome (OMIM:612289)
- MRAS (muscle RAS oncogene homolog): Noonan syndrome (ORPHA:648, frequent)
- CCDC47 (coiled-coil domain containing 47): trichohepatoneurodevelopmental syndrome (OMIM:618268)
- SMARCAL1 (SNF2 related chromatin remodeling annealing helicase 1): Schimke immuno-osseous dysplasia (OMIM:242900)
- FLNA (filamin A): Melnick-Needles syndrome (OMIM:309350)
- IKBKG (inhibitor of nuclear factor kappa B kinase regulatory subunit gamma): incontinentia pigmenti (OMIM:308300)
- SPRED2 (sprouty related EVH1 domain containing 2): Noonan syndrome (ORPHA:648, frequent)
- NECTIN4 (nectin cell adhesion molecule 4): ectodermal dysplasia-syndactyly syndrome 1 (OMIM:613573)
- NRAS (NRAS proto-oncogene, GTPase): Noonan syndrome (ORPHA:648, frequent)
- HR (HR lysine demethylase and nuclear receptor corepressor): Marie Unna hereditary hypotrichosis (ORPHA:444, very frequent)
- PTPN11 (protein tyrosine phosphatase non-receptor type 11): Noonan syndrome (ORPHA:648, frequent)
- RAF1 (Raf-1 proto-oncogene, serine/threonine kinase): Noonan syndrome (ORPHA:648, frequent)
- RRAS2 (RAS related 2): Noonan syndrome (ORPHA:648, frequent)
- ATP6V1E1 (ATPase H+ transporting V1 subunit E1): Autosomal recessive cutis laxa type 2, classic type (ORPHA:357074, very frequent)
- CBL (Cbl proto-oncogene): Noonan syndrome (ORPHA:648, frequent)
- OFD1 (OFD1 centriole and centriolar satellite protein): Orofaciodigital syndrome type 1 (ORPHA:2750, occasional)
- TMCO1 (transmembrane and coiled-coil domains 1): Cerebrofaciothoracic dysplasia (ORPHA:1394, frequent)
- SGSH (N-sulfoglucosamine sulfohydrolase): mucopolysaccharidosis type 3A (OMIM:252900)
- NOTCH3 (notch receptor 3): lateral meningocele syndrome (OMIM:130720, 6/6)
